# OVOL2 (ovo like zinc finger 2)

Organism: Homo sapiens
Source: ChIP-Atlas target genes
Method: ChIP-seq peaks within 1 kb of the transcription start site, averaged over public experiments; at most 1,000 genes are listed

Genes ranked by mean peak score (376):
MTRNR2L2, WDR74, MTRNR2L8, RGPD2, RGPD1, ZBTB4, POLR2A, USP17L5, USP17L30, USP17L29, USP17L28, USP17L27, USP17L26, USP17L25, USP17L24, GTF2A1, LRP6, GSTA4, RC3H2, NAGK, POLDIP3, SIRT4, GNAL, CALM2, ZC3H6,
MTRNR2L10, DNAJC25-GNG10, DNAJC25, NXF1, RPS19, MTRFR, FSCN1, MTRNR2L9, ZSCAN25, KLF6, OGA, ZCWPW1, MEPCE, UBE3B, NUDT15, H4C11, USO1, TIMELESS, ZNF425, ZNF398, C12orf57, RPS6, SYS1, CALM1, MGAT1,
TAF4, SRSF7, UNK, KMT5B, GTF2A2, H4C15, H4C14, PPIP5K2, GIN1, MYLIP, TRMO, ZNG1E, ZNG1C, ZNF236, ZNF709, PSMD3, CENPBD1P, PRDX1, USP40, RASA1, CCNI, TMEM38A, SMIM7, EIF2D, EGR1,
ATP5MC2, NPAS4, INO80C, NUDCD3, CCDC59, ADPRHL1, UIMC1, FAM53C, CDC25C, SF3B5, MRPL42, ELP6, DHPS, ZNG1B, UQCC5, TSC1, GFI1B, PPP1R11, CREBL2, MRPS18B, RAD23A, AP3S2, SCAMP3, MYO9B, MDM4,
HAUS8, ENDOV, NOP2, PCCB, CHMP7, ZNF771, RPL5, OIP5, NUSAP1, TOR3A, TJAP1, USP21, STMP1, POMZP3, GPHN, PCIF1, METTL1, MED11, EEF1AKMT3, CCT2, SESN1, CEP57L1, UBE2B, KDM4A, ITFG2,
DDX41, CDKL3, TIMMDC1, PYROXD1, TOB1, RAB8A, SETDB1, SEC24C, PRC1, ENOSF1, DNAJA3, ANP32E, HUS1, DPP8, ADPGK, ZNF33A, RPS3A, UQCRH, TAF6, LRRC41, CYP20A1, CNPY4, ARL6IP1, ANO10, ABHD5,
GABPB1, FAM133B, SSBP1, SCAND1, RAPGEF3, PWP1, PCGF1, LUC7L2, IDE, FMC1-LUC7L2, FMC1, SUMF2, STK35, SLX1B, SLX1A, BOLA2B, BOLA2, UBB, TTI2, THNSL1, LARP1, CEP192, RPL22, RIC8B, MRPL27,
EME1, FASTKD4, GABPB2, SNRNP200, SLC30A5, RPS26, OCIAD1, STX6, NARF, HSPBP1, FAM185A, NME1-NME2, NME1, BUB1B, ZNF622, TFAM, S100A13, RAD52, PIGO, CHTOP, CCDC88A, BOLA2-SMG1P6, AQR, ZNF263, RPLP0,
RPL27A, MYL12B, MYH7B, MAP2K7, GSS, DNAJB4, TTC17, ISG20, TMEM242, POLG, ZFAND1, YARS2, TMA16, MMADHC, DUS3L, PRIM1, ULK2, PSPH, CCT6A, CCDC174, THEM4, MRPL53, LEMD3, FBXO22, CEP120,
TTC14, TOMM7, ZNF76, STARD7, NABP1, SLC12A9, MAPK8IP3, H2AX, VPS33A, PSMA4, NPM1, MATR3, FUS, RAB11A, VMAC, PPP1R12A, NDUFA11, THAP6, SPTY2D1, NRDC, MTF2, ICE2, GTF2H3, EIF2B1, BZW2,
ANKMY2, AFG3L2, SRSF6, FADS2, CDK11A, ACAT1, USP17L17, UBE2S, SNRPE, SEC14L1, MLEC, CDC73, ZSCAN32, ZNF174, SPRYD7, PBLD, KNTC1, HNRNPH3, CNPY3, BZW1, PREPL, CAMKMT, UBL7, P4HA1, KDM5A,
CTNNB1, CCDC77, UBOX5, POT1, FASTKD5, ASB8, ZMAT2, RNF32, NBPF1, IMPDH2, WASL, TPR, RPS10-NUDT3, RPS10, PHF1, ODR4, ERRFI1, COQ9, CIAPIN1, UTP11, ATL2, ABCC10, SRSF3, SLC25A33, SEC11A,
NOXA1, SPRED1, RPUSD2, ARF4, ZNF391, CCDC146, KLHL12, BMS1, AGGF1, TM9SF3, FDXACB1, CFAP68, TMEM87A, GANC, PPM1B, MKRN1, RAPGEF6, IBA57, CD320, TATDN3, NSL1, TMEM127, OSGEPL1, IMP3, CIAO1,
TRIP4, TMEM18, SELENOT, RABGEF1, POR, PCM1, AURKB, ACYP2, SUB1, PSMD8, GLG1, ERCC4, EP300, ZKSCAN2, RAD51, GTPBP10, AKAP9, AAAS, NMT1, NFYC, DCAKD, USP36, NRF1, MRPS33, EIF4G2,
SCRIB, GGCT, AMMECR1L, AGO3, RNF141, ZBTB45, UBAP2, RBSN, NCSTN, COPA, CCNT1, NDUFS3, KBTBD4, TOB2, PSMG1, SEC24A, RIDA, POP1, CCNL1, RPS15A, UGP2, ADNP, PDF, MTMR2, TWIST1,
ZEB1
